Organism: Canis lupus familiaris
Source: Gene Ontology annotations
Aspect: biological process
Evidence codes: ISS sequence or structural similarity

Genes annotated directly (1):
- CTSV (cathepsin V): involved in, ISS

GO term: enkephalin processing
The formation of mature enkephalin, a pentapeptide hormone involved in regulating pain and nociception in the body by proteolytic processing of enkephalin propeptide.
Identifier: GO:0034230
Synonyms: enkephalin formation; peptide enkephalin formation; peptide enkephalin processing
Parent terms: is a peptide hormone processing
